Set: Residual Cancer
Species: Homo sapiens
Database: Enrichr library DisGeNET
Set type: genes associated with a disease
Resource: https://www.disgenet.org

Genes (17):
- CALM1 (calmodulin 1)
- CALM2 (calmodulin 2)
- CALM3 (calmodulin 3)
- CSF2 (colony stimulating factor 2)
- ESR1 (estrogen receptor 1)
- FANCC (FA complementation group C)
- GPX2 (glutathione peroxidase 2)
- HIF1A (hypoxia inducible factor 1 subunit alpha)
- IL2 (interleukin 2)
- IL7R (interleukin 7 receptor)
- KLK3 (kallikrein related peptidase 3)
- PF4 (platelet factor 4)
- PROM1 (prominin 1)
- SHH (sonic hedgehog signaling molecule)
- TP53 (tumor protein p53)
- TP53BP1 (tumor protein p53 binding protein 1)
- VIM (vimentin)
